Organism: Mus musculus
Source: miEAA, miRWalk GO mature

microRNAs (18):
- mmu-let-7e-5p
- mmu-let-7b-5p
- mmu-miR-223-3p
- mmu-miR-466l-3p
- mmu-miR-362-5p
- mmu-let-7e
- mmu-miR-758-3p
- mmu-miR-30e-5p
- mmu-miR-301b-3p
- mmu-miR-324-3p
- mmu-miR-19b-3p
- mmu-miR-425-5p
- mmu-miR-15a-5p
- mmu-miR-9-5p
- mmu-miR-149-5p
- mmu-miR-181a-5p
- mmu-miR-17-5p
- mmu-miR-24-3p

microRNA set: GO0051930 regulation of sensory perception of pain
